Organism: Homo sapiens
Source: ChEA3 tissue library, liver
Content: genes co-expressed with the factor in samples of this tissue

Co-expressed genes (300):
OTUD1, EGR4, THBD, FOSB, KLF2, PRRT4, ELANE, DEFA1B, AZU1, MMP25, MLNR, OSM, MMP9, CEBPE, PRTN3, LTF, C5AR1, IGHV3-72, CTSG, DEFA3, CA1, PGLYRP1, DEFA1, OR2B11, NLRP3,
IGHV3-54, OSCAR, MPO, IL1B, RETN, CH17-60O17.7, SLC11A1, MTCYBP22, IGHJ3P, DEFA4, LLNLF-173C4.2, GPR84, FBXL14, RP11-1166P10.8, RP11-229P13.27, SPI1, PLK3, SLC38A9, CD83, EGR1, MXD1, JUN, MMP8, FMNL1, DOK3,
RAB44, NCF1B, HK3, GPR132, IGHG2, BPI, IGHV3-7, NCF1, IRS2, IGHA2, NOD2, PRAM1, RELT, LMTK1, IL1R2, CFAP144P2, FUT7, F8A2, IGHV3-71, NTNG2, B3GNT8, FCAR, C15orf40, IGHV3OR16-9, RP11-192H23.4,
GMIP, EMILIN2, WAS, TNK2, IGHJ2P, CEBPB, PLAUR, IGHV3-25, IGLV3-6, SEMA4A, SH2B2, RGCC, CEACAM4, MAP1S, C10orf55, BAG3, NR4A1, IGHJ1, IGHJ3, TNFAIP3, AC018755.18, AP5B1, LILRB2, ZC3H12A, TNF,
CTB-14A14.1, IER5, TLNRD1, CITED2, FPR2, RP1-85D24.3, CSF3R, AMPD3, LILRB3, APOBR, IGHV3-76, GPR15, CCL3L3, NFAM1, FOLR3, IGHV3-35, AC010184.1, RP1-229K20.5, ANXA1, MIDN, MRGPRE, EREG, IGHV3OR16-16, ITGAM, IGHV3-23,
ARC, IGLV8-61, ATP2A3, MS4A3, MAFB, TREM1, SERPINB10, MEFV, ZYX, IGHV2OR16-5, FOSL2, SIGLEC5, EHD1, IGHJ2, KRT17P2, RASGRP4, FPR1, ELL, IGHA1, CEACAM8, IGLV7-43, GPR27, PLEKHO2, KRT17P1, AC234582.1,
TAMALIN, HLA-DPA2, UNC13D, ITGAX, JDP2, IGHV3-47, SEMA6B, SLC15A3, PKP1, IGKV7-3, RP11-398A8.2, KRT5, RGL4, L1TD1, ANXA8, IGHV3-19, AGAP2, SHKBP1, NCF1C, IGLV10-54, IGHV4-4, SLC43A2, TNS4, ELF4, RP11-644F5.17,
ASTL, PADI2, SLC27A6, MAP7D1, A2ML1, RP11-326K13.2, IER2, SLC9A1, CSF2RB, TNNT3, IVL, CDSN, FAM157A, HCK, TBKBP1, SNAI2, KRT6A, KRT14, SCEL, RP11-438L7.3, IGHD3-22, CCRL2, IGHV3-38, RP11-361F19.1, IGHV3-60,
NCF4, IGHV1-45, DSC3, MFAP5, IGHV3-6, IGHJ4, PTGES, NBEAL2, IL38, NOG, RGS19, IGHEP1, MARK2P14, CXCR1, IL17RA, CHST2, PORCN, ZCCHC13, CCDC88B, ARHGAP4, ALOX5, CLEC4E, CERCAM, TH, SBNO2,
IGHV5-51, HBD, LYPD3, IGHV3-75, RP5-1125M8.3, KRT223P, RP5-892F13.2, ANXA8L1, DSG3, CEND1P1, JUNB, OR1I1, AHNAK2, CD177, KRT17, SF3A2, SLITRK6, WNT5A, METRNL, GJB3, NLRP12, FER1L4, SMCO3, OR2T10, CH17-224D4.2,
MGAT1, RP11-815I9.3, AC005040.3, NDUFB4P11, BNIPL, STXBP6, ACOD1, PNPLA1, DYNLT4, IGKV1-22, LL22NC03-88E1.18, SLC1A6, LRRC25, KLHL21, IGHV3-52, STX11, TNXB, PFKFB3, IGHM, RP11-339B21.8, CASQ1, FBRS, COL5A1, TRIM77BP, ADGRF4,
PRR15, MEF2B, CYP26B1, FOXC1, PPP1R3D, C17orf107, SLC2A1, SLC4A1APP2, ZNF628, NECTIN4, OR7E91P, MOB3A, TGFB1, MARVELD1, TDRD9, OR2T5, UBL3, IGFBP3, CCL3L1, MAL, COL17A1, EIF4A3P1, CD248, ZNF877P, PEAK3

Transcription factor: KLF4 (KLF transcription factor 4)
